DENND6A (Homo sapiens): relations recorded in curated interaction databases

DENND6A interacts with ACVR2B (BioGRID) [PMID 33961781]; ARFGEF1 (BioGRID) [PMID 34079125]; ARL10 (BioGRID) [PMID 35844135]; ARL13B (BioGRID) [PMID 34079125]; ATG9A (BioGRID) [PMID 34369648]; BTN2A1 (IntAct/BioGRID) [PMID 26186194, 28514442, 33961781]; CADM4 (BioGRID) [PMID 33961781]; CAMSAP2 (BioGRID) [PMID 34079125]; CCDC88A (BioGRID) [PMID 34079125]; CDC42 (BioGRID) [PMID 31871319]; CTLA4 (BioGRID) [PMID 33961781]; CX3CL1 (BioGRID) [PMID 33961781]; DENND6B (BioGRID) [PMID 33961781]; DLK1 (BioGRID) [PMID 26186194, 33961781]; DNAJA2 (BioGRID) [PMID 33961781, 34079125]; DSC2 (BioGRID) [PMID 34079125]; DSG2 (BioGRID) [PMID 34079125]; DST (BioGRID) [PMID 34079125]; EFNB1 (BioGRID) [PMID 33961781]; EFNB2 (IntAct/BioGRID) [PMID 26186194, 28514442, 33961781]; EFNB3 (IntAct/BioGRID) [PMID 28514442, 33961781]; EML3 (BioGRID) [PMID 33961781]; EPHA2 (BioGRID) [PMID 34079125]; EPHA4 (IntAct/BioGRID) [PMID 35384245]; FGFR1 (IntAct/BioGRID) [PMID 35384245].
DENND6A interacts with GCH1 (BioGRID) [PMID 33961781]; H3C1 (BioGRID) [PMID 34079125]; H3C10 (BioGRID) [PMID 34079125]; H3C11 (BioGRID) [PMID 34079125]; H3C12 (BioGRID) [PMID 34079125]; H3C2 (BioGRID) [PMID 34079125]; H3C3 (BioGRID) [PMID 34079125]; H3C4 (BioGRID) [PMID 34079125]; H3C6 (BioGRID) [PMID 34079125]; H3C7 (BioGRID) [PMID 34079125]; H3C8 (BioGRID) [PMID 34079125]; H4C1 (BioGRID) [PMID 34079125]; H4C11 (BioGRID) [PMID 34079125]; H4C12 (BioGRID) [PMID 34079125]; H4C13 (BioGRID) [PMID 34079125]; H4C14 (BioGRID) [PMID 34079125]; H4C15 (BioGRID) [PMID 34079125]; H4C16 (BioGRID) [PMID 34079125]; H4C2 (BioGRID) [PMID 34079125]; H4C3 (BioGRID) [PMID 34079125]; H4C4 (BioGRID) [PMID 34079125]; H4C5 (BioGRID) [PMID 34079125]; H4C6 (BioGRID) [PMID 34079125]; H4C8 (BioGRID) [PMID 34079125]; H4C9 (BioGRID) [PMID 34079125].
DENND6A interacts with HAVCR2 (IntAct/BioGRID) [PMID 28514442, 33961781]; HCST (BioGRID) [PMID 33961781]; HSPA1A (BioGRID) [PMID 34079125]; HSPA1B (BioGRID) [PMID 34079125]; HSPA7 (BioGRID) [PMID 34079125]; LAMP1 (BioGRID) [PMID 34079125]; LAMP2 (BioGRID) [PMID 34079125]; LAMP3 (BioGRID) [PMID 34079125]; LAMTOR1 (BioGRID) [PMID 34079125]; LMTK2 (BioGRID) [PMID 34079125]; LRBA (BioGRID) [PMID 34079125]; LRP8 (BioGRID) [PMID 34079125]; LRSAM1 (BioGRID) [PMID 35831314]; LTN1 (BioGRID) [PMID 34079125]; LYRM1 (BioGRID) [PMID 35831314]; MAP7 (BioGRID) [PMID 34079125]; MARCKS (BioGRID) [PMID 34079125]; MAS1 (BioGRID) [PMID 33961781]; NBEA (BioGRID) [PMID 34079125]; PDCD1 (IntAct/BioGRID) [PMID 28514442, 33961781]; PLEKHA4 (BioGRID) [PMID 31091453]; PLEKHA5 (BioGRID) [PMID 34079125]; PMEL (IntAct/BioGRID) [PMID 28514442, 33961781]; PRKCSH (IntAct/BioGRID) [PMID 26186194, 28514442, 33961781]; PSME1 (BioGRID) [PMID 33961781].
DENND6A interacts with PTGES3 (BioGRID) [PMID 33961781]; RAB11A (BioGRID) [PMID 34079125]; RAB11B (BioGRID) [PMID 34079125]; RAB11FIP5 (BioGRID) [PMID 34079125]; RAB2A (BioGRID) [PMID 34079125]; RAB5C (BioGRID) [PMID 34079125]; RAB9A (BioGRID) [PMID 34079125]; RABEP2 (BioGRID) [PMID 33961781]; RECQL4 (BioGRID) [PMID 29229926]; RELCH (BioGRID) [PMID 34079125]; RHOJ (BioGRID) [PMID 31871319]; RHOQ (BioGRID) [PMID 31871319]; RNF123 (BioGRID) [PMID 29676528]; RNF19B (IntAct/BioGRID) [PMID 28514442, 33961781]; RPS6KC1 (IntAct/BioGRID) [PMID 25852190, 33961781, 34079125]; SCAMP1 (BioGRID) [PMID 34079125]; SIPA1L2 (BioGRID) [PMID 34079125]; SLC31A1 (BioGRID) [PMID 33961781]; SPACA1 (IntAct/BioGRID) [PMID 26186194, 28514442, 33961781]; SPRYD7 (BioGRID) [PMID 33961781]; STX7 (BioGRID) [PMID 34079125]; TBC1D10B (BioGRID) [PMID 34079125]; TGFBR2 (IntAct/BioGRID) [PMID 26186194, 28514442, 33961781]; TGOLN2 (IntAct/BioGRID) [PMID 29568061]; TPCN2 (IntAct/BioGRID) [PMID 28514442, 33961781].
DENND6A interacts with UBB (BioGRID) [PMID 34079125]; VPS51 (BioGRID) [PMID 34079125]; VSIG4 (IntAct/BioGRID) [PMID 26186194, 28514442, 33961781]; WDR7 (BioGRID) [PMID 34079125]; ZNRD2 (BioGRID) [PMID 33961781].